Organism: Rattus norvegicus
Source: Gene Ontology annotations
Aspect: biological process
Evidence codes: ISO sequence orthology

Genes annotated directly (2):
- Scp2 (sterol carrier protein 2): involved in, ISO
- Pparg (peroxisome proliferator-activated receptor gamma): involved in, ISO

Further genes annotated to more specific terms (2):
Ldlrap1, Anxa2

GO term: positive regulation of intracellular cholesterol transport
Any process that activates or increases the frequency, rate or extent of the directed movement of cholesterol within cells.
Identifier: GO:0032385
Synonyms: up regulation of intracellular cholesterol transport; up-regulation of intracellular cholesterol transport; upregulation of intracellular cholesterol transport
Parent terms: is a positive regulation of cholesterol transport; is a positive regulation of intracellular sterol transport; is a regulation of intracellular cholesterol transport
Regulates: positively regulates intracellular cholesterol transport
Child terms with annotated genes: positive regulation of receptor-mediated endocytosis involved in cholesterol transport (2)
